# RNA polymerase III preinitiation complex assembly

Organism: Drosophila melanogaster
Source: Gene Ontology annotations
Aspect: biological process
Evidence codes: IBA biological aspect of ancestor

The formation of a large multiprotein-DNA complex that self-assembles on a tRNA gene through the sequential recruitment of the general initiation factors that compose the preinitiation complex (PIC), (which includes BDP1, BRF1, TBP, TFIIIC in human). The PIC engages RNA polymerase III on its DNA template strand and sparks polymerization of the first few RNA nucleotides.

Genes annotated directly (1):
- Bdp1 (B double prime 1): involved in, IBA

Identifier: GO:0070898
Synonyms: RNA polymerase III transcription PIC biosynthesis; RNA polymerase III transcription PIC formation; RNA polymerase III transcriptional preinitiation complex assembly; RNA polymerase III transcriptional preinitiation complex formation
Parent terms: is a transcription preinitiation complex assembly; part of transcription initiation at RNA polymerase III promoter
